GABARAPL2 (GABA type A receptor associated protein like 2)
Homo sapiens, LncTarD

Positively regulated targets (3):
- IL-1ª┬: Dry eye syndrome, inflammatory response(+); PMID 34957168
- IL6 (interleukin 6): Dry eye syndrome, inflammatory response(+); PMID 34957168
- TNF (tumor necrosis factor): Dry eye syndrome, inflammatory response(+); PMID 34957168
